Organism: Mus musculus
Source: miEAA, GO Annotations indirect mature

microRNAs (49):
mmu-miR-1192, mmu-miR-126a-3p, mmu-miR-129-1-3p, mmu-miR-129-2-3p, mmu-miR-129-5p, mmu-miR-132-3p, mmu-miR-136-5p, mmu-miR-148a-3p, mmu-miR-148b-3p, mmu-miR-149-5p, mmu-miR-150-5p, mmu-miR-152-3p, mmu-miR-15a-5p, mmu-miR-181a-5p, mmu-miR-1896, mmu-miR-1971, mmu-miR-1981-5p, mmu-miR-22-3p, mmu-miR-223-3p, mmu-miR-297b-3p, mmu-miR-29a-3p, mmu-miR-3064-5p, mmu-miR-3065-5p, mmu-miR-3085-3p, mmu-miR-30e-5p,
mmu-miR-324-3p, mmu-miR-324-5p, mmu-miR-340-5p, mmu-miR-344d-3p, mmu-miR-344e-3p, mmu-miR-350-3p, mmu-miR-362-5p, mmu-miR-3970, mmu-miR-3971, mmu-miR-410-3p, mmu-miR-425-5p, mmu-miR-450b-5p, mmu-miR-466a-3p, mmu-miR-466d-3p, mmu-miR-466e-3p, mmu-miR-466l-3p, mmu-miR-467g, mmu-miR-495-3p, mmu-miR-5127, mmu-miR-541-5p, mmu-miR-669f-3p, mmu-miR-672-5p, mmu-miR-7b-5p, mmu-miR-9-5p

microRNA set: methyl-CpG binding (GO:0008327)
